Relations of Homo sapiens NCAPD3 in curated interaction databases, through Pathway Commons

NCAPD3 interacts with ACBD5 (IntAct) [PMID 29028794]; ACTBL2 (IntAct/BioGRID) [PMID 28514442]; ADRM1 (IntAct) [PMID 29028794]; ANKRD55 (BioGRID) [PMID 31620119]; ANXA2 (IntAct) [PMID 29028794]; APMAP (IntAct) [PMID 29028794]; ATAD3A (IntAct) [PMID 29028794]; ATL2 (IntAct) [PMID 29028794]; ATP5F1A (IntAct) [PMID 29028794]; ATP5F1B (IntAct) [PMID 29028794]; ATP5F1C (IntAct) [PMID 29028794]; ATP5PB (IntAct) [PMID 29028794]; ATP5PO (IntAct) [PMID 29028794]; ATP6V0D1 (IntAct) [PMID 29028794]; AXL (IntAct/BioGRID) [PMID 35384245]; BAG2 (IntAct) [PMID 29028794]; BAX (IntAct) [PMID 29028794]; BCL2L14 (IntAct/BioGRID) [PMID 30833792]; BIN1 (IntAct/BioGRID) [PMID 28514442, 33961781]; BRCA1 (IntAct/BioGRID) [PMID 29656893]; BRD7 (BioGRID) [PMID 30940648]; BSND (BioGRID) [PMID 33961781]; BTNL9 (BioGRID) [PMID 33961781]; C19orf38 (BioGRID) [PMID 33961781]; C3orf18 (BioGRID) [PMID 33961781].
NCAPD3 interacts with CACNG4 (BioGRID) [PMID 33961781]; CALM1 (BioGRID) [PMID 35271311]; CALM2 (BioGRID) [PMID 35271311]; CALM3 (BioGRID) [PMID 35271311]; CAPZA1 (IntAct) [PMID 29028794]; CASP14 (IntAct) [PMID 29028794]; CCND1 (BioGRID) [PMID 21654808]; CCNF (BioGRID) [PMID 36114006]; CCT3 (IntAct) [PMID 29028794]; CD6 (BioGRID) [PMID 33961781]; CD74 (IntAct/BioGRID) [PMID 30833792]; CDC42 (BioGRID) [PMID 31871319]; CDK1 (BioGRID) [PMID 21498573]; CISD3 (IntAct/BioGRID) [PMID 26496610]; CLEC16A (BioGRID) [PMID 36538041]; CLTB (BioGRID) [PMID 26344197]; COMTD1 (BioGRID) [PMID 33961781]; COX4I1 (IntAct) [PMID 29028794]; COX5A (IntAct) [PMID 29028794]; COX5B (IntAct) [PMID 29028794]; CTDP1 (IntAct/BioGRID) [PMID 31240132]; CUL3 (BioGRID) [PMID 35563538]; CXCR4 (BioGRID) [PMID 33961781]; CYB5B (IntAct) [PMID 29028794]; CYB5R1 (IntAct) [PMID 29028794].
NCAPD3 interacts with CYB5R3 (IntAct) [PMID 29028794]; CYC1 (IntAct) [PMID 29028794]; DBT (IntAct) [PMID 29028794]; DDOST (IntAct) [PMID 29028794]; DDRGK1 (BioGRID) [PMID 32807901]; DDX5 (IntAct) [PMID 29028794]; DERA (IntAct) [PMID 29028794]; DERL1 (IntAct) [PMID 29028794]; DGCR2 (BioGRID) [PMID 33961781]; DIABLO (BioGRID) [PMID 35941108]; DLAT (IntAct) [PMID 29028794]; DLD (IntAct) [PMID 29028794]; DLST (IntAct) [PMID 29028794]; DNAJA3 (IntAct) [PMID 29028794]; DNAJC13 (IntAct) [PMID 29028794]; DOT1L (BioGRID) [PMID 35850772]; DPM1 (IntAct) [PMID 29028794]; DSC2 (IntAct) [PMID 29028794]; DSC3 (IntAct) [PMID 29028794]; EEF1A1 (IntAct) [PMID 29028794]; EEF1B2 (IntAct) [PMID 29028794]; EEF1D (IntAct) [PMID 29028794]; EEF1G (IntAct) [PMID 29028794]; EEF2 (IntAct) [PMID 29028794]; EFNA4 (BioGRID) [PMID 33961781].
NCAPD3 interacts with EGLN3 (BioGRID) [PMID 26972000]; EIF2S2 (BioGRID) [PMID 26344197]; EMC2 (IntAct) [PMID 29028794]; EMC8 (IntAct) [PMID 29028794]; ENO1 (BioGRID) [PMID 22658674]; EPAS1 (BioGRID) [PMID 23275444]; EPHA1 (IntAct/BioGRID) [PMID 28514442, 33961781]; EPRS1 (IntAct) [PMID 29028794]; ESCO2 (IntAct/BioGRID) [PMID 26496610]; ESR1 (IntAct/BioGRID) [PMID 26166704, 31527615]; ESR2 (BioGRID) [PMID 29509190]; FAM162A (IntAct) [PMID 29028794]; FAM3C (IntAct) [PMID 29028794]; FAXC (BioGRID) [PMID 33961781]; FGFR1 (IntAct) [PMID 29028794]; FKBP11 (IntAct) [PMID 29028794]; FLG (IntAct) [PMID 29028794]; FLG2 (IntAct) [PMID 29028794]; FOXG1 (IntAct/BioGRID) [PMID 25609649]; FOXL1 (IntAct/BioGRID) [PMID 25609649]; FZR1 (BioGRID) [PMID 33306668]; GAPDH (IntAct) [PMID 29028794]; GAPDHS (IntAct/BioGRID) [PMID 28514442, 33961781]; GPR182 (BioGRID) [PMID 33961781]; GPR45 (BioGRID) [PMID 33961781].
NCAPD3 interacts with GPX8 (IntAct) [PMID 29028794]; H1-2 (IntAct/BioGRID) [PMID 28514442, 33961781]; H3-3A (IntAct) [PMID 29028794]; H3-3B (IntAct) [PMID 29028794]; H4C1 (BioGRID) [PMID 30804502]; H4C11 (BioGRID) [PMID 30804502]; H4C12 (BioGRID) [PMID 30804502]; H4C13 (BioGRID) [PMID 30804502]; H4C14 (BioGRID) [PMID 30804502]; H4C15 (BioGRID) [PMID 30804502]; H4C16 (BioGRID) [PMID 30804502]; H4C2 (BioGRID) [PMID 30804502]; H4C3 (BioGRID) [PMID 30804502]; H4C4 (BioGRID) [PMID 30804502]; H4C5 (BioGRID) [PMID 30804502]; H4C6 (BioGRID) [PMID 30804502]; H4C8 (BioGRID) [PMID 30804502]; H4C9 (BioGRID) [PMID 30804502]; HCCS (IntAct) [PMID 29028794]; HLA-C (IntAct/BioGRID) [PMID 29028794, 33961781]; HMOX2 (IntAct) [PMID 29028794]; HSCB (IntAct/BioGRID) [PMID 28380382]; HSPA8 (IntAct) [PMID 29028794]; HSPB1 (IntAct) [PMID 29028794]; KDF1 (BioGRID) [PMID 32239614].
NCAPD3 interacts with LDLRAD4 (BioGRID) [PMID 26186194, 33961781]; LGALS3BP (IntAct/BioGRID) [PMID 26496610]; LGR4 (BioGRID) [PMID 24639526]; LMBR1L (BioGRID) [PMID 31073040]; LRRC25 (BioGRID) [PMID 33961781]; LRRC31 (BioGRID) [PMID 33005030]; LRRK2 (IntAct) [PMID 31046837]; LZTS2 (IntAct/BioGRID) [PMID 28514442, 33961781]; M6PR (IntAct) [PMID 29028794]; MAD2L2 (BioGRID) [PMID 30154076]; MAGEA9 (BioGRID) [PMID 33961781]; MAGEA9B (BioGRID) [PMID 33961781]; MAIP1 (IntAct) [PMID 29028794]; MCM3 (BioGRID) [PMID 26344197]; MEN1 (BioGRID) [PMID 35850772]; MGST1 (IntAct) [PMID 29028794]; MLEC (IntAct) [PMID 29028794]; MOV10 (BioGRID) [PMID 22658674]; MRPL45 (IntAct/BioGRID) [PMID 26496610]; MTMR4 (BioGRID) [PMID 28675297]; MYC (IntAct) [PMID 17353931]; MYCN (BioGRID) [PMID 35013218]; MYH9 (IntAct) [PMID 29028794]; MYL12B (IntAct) [PMID 29028794]; MYL6 (IntAct) [PMID 29028794].
NCAPD3 interacts with MYOF (IntAct) [PMID 29028794]; NAMPT (IntAct) [PMID 29028794]; NANOG (BioGRID) [PMID 26687479]; NAPA (IntAct) [PMID 29028794]; NAPSA (IntAct) [PMID 29028794]; NCAPG2 (IntAct/DIP/BioGRID) [PMID 14532007, 17268547, 20622854, 26344197, 26496610, 29028794 and 1 more]; NCAPH2 (IntAct/DIP/BioGRID) [PMID 14532007, 17268547, 20622854, 26166704, 26344197, 26496610 and 2 more]; NDUFB10 (IntAct) [PMID 29028794]; NDUFB9 (IntAct) [PMID 29028794]; NDUFS8 (IntAct) [PMID 29028794]; NES (IntAct/BioGRID) [PMID 26496610]; NINL (BioGRID) [PMID 26485645]; NLN (IntAct/BioGRID) [PMID 26496610]; NR3C1 (BioGRID) [PMID 31182584]; NTRK1 (BioGRID) [PMID 25921289]; NXF1 (BioGRID) [PMID 22658674]; OCIAD1 (IntAct) [PMID 29028794]; OGDH (IntAct) [PMID 29028794]; OPALIN (BioGRID) [PMID 33961781]; P2RY6 (IntAct/BioGRID) [PMID 30833792]; PAXIP1 (BioGRID) [PMID 22990118]; PDCD4 (BioGRID) [PMID 26344197]; PDHA1 (IntAct) [PMID 29028794]; PDHB (IntAct) [PMID 29028794]; PDHX (IntAct) [PMID 29028794].
NCAPD3 interacts with PGAM5 (IntAct) [PMID 29028794]; PGRMC1 (IntAct) [PMID 29028794]; PIP4K2C (BioGRID) [PMID 26344197]; PLEC (IntAct/BioGRID) [PMID 30021884]; PLEKHA4 (BioGRID) [PMID 31091453]; PLK1 (BioGRID) [PMID 21498573]; PNKD (BioGRID) [PMID 26186194]; POLR2C (IntAct) [PMID 29028794]; POU5F1 (BioGRID) [PMID 26687479]; PPP2CA (IntAct/BioGRID) [PMID 28514442, 33961781]; PPP2R1A (IntAct/BioGRID) [PMID 28514442]; PPP2R1B (IntAct/BioGRID) [PMID 28514442]; PPP2R2A (BioGRID) [PMID 26344197, 33961781]; PPP2R2D (IntAct/BioGRID) [PMID 28514442, 33961781]; PRKN (BioGRID) [PMID 35509820]; PRNP (BioGRID) [PMID 36543142]; PRSS23 (IntAct/BioGRID) [PMID 16169070]; PSMC1 (IntAct) [PMID 29028794]; PSMC2 (IntAct) [PMID 29028794]; PSMC4 (IntAct) [PMID 29028794]; PSMC5 (IntAct) [PMID 29028794]; PSMC6 (IntAct) [PMID 29028794]; PSMD10 (IntAct) [PMID 29028794]; PSMD4 (BioGRID) [PMID 26344197]; PTPN1 (IntAct) [PMID 29028794].
NCAPD3 interacts with PUF60 (IntAct) [PMID 29028794]; RAB10 (IntAct) [PMID 29028794]; RAB18 (IntAct) [PMID 29028794]; RAB1A (IntAct) [PMID 29028794]; RAB1B (IntAct) [PMID 29028794]; RAB21 (IntAct) [PMID 29028794]; RAB35 (IntAct) [PMID 29028794]; RAB3D (IntAct) [PMID 29028794]; RAB5C (IntAct) [PMID 29028794]; RAB6A (IntAct) [PMID 29028794]; RAC1 (IntAct/BioGRID) [PMID 29028794, 31871319]; RALA (IntAct) [PMID 29028794]; RBMXL1 (IntAct) [PMID 29028794]; RDH11 (IntAct) [PMID 29028794]; RHOBTB2 (BioGRID) [PMID 31871319]; RHOD (BioGRID) [PMID 31871319]; RHOF (BioGRID) [PMID 31871319]; RIC3 (IntAct/BioGRID) [PMID 26186194, 28514442, 33961781]; RIPK4 (IntAct/BioGRID) [PMID 26972000]; RNF4 (BioGRID) [PMID 29180619]; RPL10 (IntAct) [PMID 29028794]; RPL13 (IntAct) [PMID 29028794]; RPL13A (IntAct) [PMID 29028794]; RPL14 (IntAct) [PMID 29028794]; RPL15 (IntAct) [PMID 29028794].
NCAPD3 interacts with RPL18 (IntAct) [PMID 29028794]; RPL18A (IntAct) [PMID 29028794]; RPL21 (IntAct) [PMID 29028794]; RPL24 (IntAct) [PMID 29028794]; RPL26 (IntAct) [PMID 29028794]; RPL27A (IntAct) [PMID 29028794]; RPL30 (IntAct) [PMID 29028794]; RPL31 (BioGRID) [PMID 34079125]; RPL34 (IntAct) [PMID 29028794]; RPL7 (IntAct) [PMID 29028794]; RPL7A (IntAct) [PMID 29028794]; RPL8 (IntAct) [PMID 29028794]; RPLP1 (IntAct) [PMID 29028794]; RPLP2 (IntAct) [PMID 29028794]; RPN1 (IntAct) [PMID 29028794]; RPS10 (IntAct) [PMID 29028794]; RPS13 (IntAct) [PMID 29028794]; RPS15 (IntAct) [PMID 29028794]; RPS2 (IntAct) [PMID 29028794]; RPS24 (BioGRID) [PMID 34079125]; RPS3 (IntAct) [PMID 29028794]; RPS3A (IntAct) [PMID 29028794]; RPS4Y1 (BioGRID) [PMID 33961781]; RPS5 (IntAct) [PMID 29028794]; RPS7 (IntAct) [PMID 29028794].
NCAPD3 interacts with RPS8 (IntAct) [PMID 29028794]; RPS9 (IntAct) [PMID 29028794]; SBSN (IntAct) [PMID 29028794]; SCAMP1 (IntAct) [PMID 29028794]; SCYL3 (BioGRID) [PMID 33961781]; SDF4 (BioGRID) [PMID 26186194]; SDHA (IntAct) [PMID 29028794]; SDHB (IntAct) [PMID 29028794]; SEC22B (IntAct) [PMID 29028794]; SEMA4C (BioGRID) [PMID 33961781]; SENP3 (BioGRID) [PMID 33961781]; SFXN1 (IntAct) [PMID 29028794]; SKAP1 (BioGRID) [PMID 26186194]; SLC25A1 (IntAct) [PMID 29028794]; SLC25A5 (IntAct) [PMID 29028794]; SLX4 (IntAct/BioGRID) [PMID 19596235, 37071664]; SMC2 (IntAct/DIP/BioGRID) [PMID 14532007, 17268547, 20622854, 26166704, 26496610]; SMC4 (IntAct/DIP/BioGRID) [PMID 14532007, 20622854, 26496610, 29028794]; SNRNP200 (IntAct) [PMID 29028794]; SOCS2 (BioGRID) [PMID 28883622]; SPCS2 (IntAct) [PMID 29028794]; SPCS3 (IntAct) [PMID 29028794]; SPINT2 (BioGRID) [PMID 26186194]; SPTAN1 (BioGRID) [PMID 26344197]; SPTBN1 (BioGRID) [PMID 26344197].
NCAPD3 interacts with SPTBN2 (BioGRID) [PMID 26344197]; SRPRB (IntAct) [PMID 29028794]; SRSF1 (IntAct) [PMID 29028794]; SSR1 (IntAct) [PMID 29028794]; STAU1 (BioGRID) [PMID 30948266]; STOML2 (IntAct) [PMID 29028794]; STX12 (IntAct) [PMID 29028794]; STX7 (IntAct) [PMID 29028794]; SUMO2 (BioGRID) [PMID 32786267]; SYNCRIP (IntAct) [PMID 29028794]; SYNE4 (IntAct/BioGRID) [PMID 26186194, 28514442, 33961781]; SYNGR2 (IntAct) [PMID 29028794]; SYPL1 (IntAct) [PMID 29028794]; TEKT1 (BioGRID) [PMID 25416956]; TGM3 (IntAct) [PMID 29028794]; TGOLN2 (BioGRID) [PMID 35696571]; TIPARP (BioGRID) [PMID 35439318]; TMED9 (IntAct) [PMID 29028794]; TMEM33 (IntAct) [PMID 29028794]; TOMM70 (IntAct) [PMID 29028794]; TOR1AIP1 (IntAct) [PMID 29028794]; TP53 (BioGRID) [PMID 32807901]; TPD52L2 (IntAct) [PMID 29028794]; TRIM28 (BioGRID) [PMID 29955894]; TRIM4 (IntAct) [PMID 29028794].
NCAPD3 interacts with TRIM67 (BioGRID) [PMID 36215168]; TUBA4A (IntAct) [PMID 29028794]; UCHL5 (IntAct) [PMID 29028794]; UHRF2 (BioGRID) [PMID 27114453]; UNC93B1 (IntAct/BioGRID) [PMID 30833792]; UQCRC1 (IntAct) [PMID 29028794]; UQCRC2 (IntAct) [PMID 29028794]; UQCRFS1 (IntAct) [PMID 29028794]; USP39 (BioGRID) [PMID 26344197]; VAMP3 (IntAct) [PMID 29028794]; VAPA (IntAct) [PMID 29028794]; VAPB (IntAct) [PMID 29028794]; VDAC1 (IntAct) [PMID 29028794]; VDAC2 (IntAct) [PMID 29028794]; VDAC3 (IntAct) [PMID 29028794]; VIRMA (BioGRID) [PMID 29507755]; XRCC3 (IntAct/BioGRID) [PMID 26496610]; YBX1 (IntAct) [PMID 29028794]; YWHAB (BioGRID) [PMID 26344197]; YWHAZ (BioGRID) [PMID 26344197]; ZRANB1 (BioGRID) [PMID 33853758, 35944360]; ZUP1 (BioGRID) [PMID 29576527].
NCAPD3 is in a complex with NCAPG2 (IntAct/CORUM) [PMID 14532007, 14681455, 15823530, 17268547, 21795393, 25474630]; NCAPH2 (IntAct/CORUM) [PMID 14532007, 14681455, 15823530, 17268547, 21795393, 25474630]; SMC2 (IntAct/CORUM) [PMID 14532007, 14681455, 15823530, 17268547, 21795393, 25474630]; SMC4 (IntAct/CORUM) [PMID 14532007, 14681455, 15823530, 17268547, 21795393, 25474630].